# 19192944-TableS4

Organism: Homo sapiens
Source: Harmonizome dataset GeneSigDB Published Gene Signatures
Set type: PubMedID
Association: gene-PubMedID associations by PubMedID of publication reporting gene signature
Measurement: association by data aggregation

Genes (1586):
CDK5, P2RX5, ROCK2, CCL15, ACACA, IQGAP2, FGF18, SMAD2, TNFSF4, HLA-A, BMP2, NDUFA7, TCF7L1, PRKACA, PRPS1L1, KRT19, PFN4, NDUFB1, IKBKG, CACNB3, NDUFA8, PIK3CG, BUB1B, ARPC1A, SEMA4A,
SLC2A4, JAK1, CCNB3, POLR3C, LAMA3, PDGFC, KRT15, IKBKE, PTK2, TNFRSF21, BMPR1B, CLDN7, GDA, CTBP1, PTPN7, COX11, NDUFB7, GNA14, FLNC, NDUFC1, PPP3CB, VAPA, SDC2, FGF10, ATP12A,
ROBO3, NME3, HSPA8, PHKG1, AXIN2, CCL11, MYLK2, PRKAR2A, ITGB8, PRKAA2, HLA-DRB1, ADA, STAT3, SOCS1, GJA3, PTEN, ATP6V1D, EPHA3, ATP6V1C1, GJE1, RYR2, EP300, ZAP70, FCER1G, NFAT5,
CDH2, COL4A2, GJA8, NDUFS1, ICAM3, PIK3R2, DUSP1, NDUFB6, MYL1, PLXNA1, CD48, NDUFV1, SOS2, CASP3, ADRB3, GJA10, PLCB2, SMAD3, STAT1, FGF1, PRKACB, SPHK1, SRF, MPL, LCP2,
IL26, L1CAM, COX6A2, FGF13, ADRA1A, IFNAR1, IRS1, SEMA4G, PRKCG, SEMA3C, RRAS2, IL23R, IFNA6, AKT1, CACNA1E, PHKA2, ENPP2, CCL25, CLDN8, ATP5PO, EDNRB, CD274, GUCY2D, CTBP2, PARD3,
IL3, PPP2R1B, FZD10, SELPLG, CASK, PIAS2, PPM1A, PTPN5, CDC7, PLA2G12B, CACNA1B, LIF, HLA-B, BIRC2, MAPK3, NCK1, STAT6, PPP2CB, ATP6V0D2, IL1B, CTNNB1, RAP1A, FZD1, ATP5ME, IL21R,
NDUFS2, PPP2R2B, WASF1, MKNK1, TSC1, PDE3B, CAMK4, HDAC1, FLT4, PPP1R12B, PRICKLE1, GRIN1, NT5C, GADD45A, IL23A, IL10RB, SFRP2, ROBO1, ITGB5, PTGER1, LAMA5, IMPDH1, WNT3, BRAF, TSC2,
RBL2, FGF5, TNFSF13B, CSNK1A1, TNR, DKK4, CLDN11, MAPK9, CGN, HSPA9, HTR5A, FZR1, EPHB2, ITK, ITPKA, TNFRSF4, KRT16, CLDN3, SEMA3E, MCM2, MRAS, SOCS3, GJB3, GSN, IL6R,
PDE1A, ITPKB, CACYBP, IL2RG, CCNE1, NT5C3A, TNFSF14, ERBB3, PLCD3, PPP1R3C, PRKCE, PDE1B, PRKCD, TJP2, NDUFS8, NME5, CDKN1C, FGF2, COX6C, JAM3, E2F5, NDUFA5, PNPT1, CRK, PLCG1,
PRKAG1, VDAC3, HTR2C, PDE2A, ARHGEF1, ZYX, CXCL13, PAK6, MET, CNTF, FGFR4, DSC2, GH2, TNFRSF13C, G6PC1, PDE4D, TNFSF9, IL1A, FGD3, ARHGEF6, VTN, CLDN17, BDKRB2, RPS6KA5, PPP5C,
STAT5B, GDF5, ARPC5L, IL13, CDC25C, CCNA2, EPB41, WNT16, FGFR2, INHBC, CDC14A, LIPE, CACNG8, NLK, SOCS5, ABLIM3, PPP1CA, MDM2, FZD6, SMAD4, MYH10, LRP6, TACR1, KRAS, CTLA4,
GJB2, PDGFD, LAMB4, BAD, GJA1, F11R, CCR5, NME4, HRH1, CDC25B, ACVR2B, CCR9, IL11, WNT11, TNFRSF11A, PIAS3, KRT13, IL15RA, HTR2A, LHCGR, ARPC4, XDH, MAPK10, CTNNA1, SEMA3B,
NKD1, YWHAE, RHOH, TGFB1, CYFIP1, CCL19, CER1, CCR6, TNFRSF19, OCLN, CDC25A, AMPD3, RYR1, PIK3CB, MAP3K5, LAMC1, YWHAB, NDUFS7, CD14, SPRY3, COL1A1, KRT9, SKP2, HCLS1, NCAM1,
HSPB1, IFNA14, CD276, TRPC1, MAP4K4, ADRB1, EDNRA, TBL1XR1, AMPD2, MAGI2, EFNA4, PLCZ1, DUSP10, INHBB, MYH9, CCNE2, IL22RA1, ATP5F1D, PYGM, WNT8A, PLA2G2E, BTRC, LMNB2, CYBA, SOX17,
RAC3, BUB1, CFL2, LLGL2, WNT10A, BRK1, NRCAM, PIP5K1A, INSR, DGUOK, CASP8, FGF4, PRL, ULBP3, THY1, CDK2, CLDN4, ATP5MF, IFNG, EPO, MYLK, MAPK8IP1, PTTG2, CLDN10, CASP4,
AFDN, MAPK8IP2, EXOC4, SPHK2, EPB41L1, UQCRH, JUND, SSH2, NDUFB9, ACVR1C, EDAR, CCKBR, IL18R1, GRB2, TNFRSF1A, WASL, SRGAP1, ITPR1, DCK, MRPS14, CACNA2D3, PTPRF, CSF3R, TGFB3, PARVA,
SRGAP3, IL22, ITGAD, IL13RA1, KRT83, CREBBP, CASP2, NDUFA1, SFN, HLA-F, GNG12, CALML6, OSM, VIM, TNFSF11, ACVR1B, YBX3, GNAI1, PXN, CD70, CX3CL1, NME7, CD80, CCL21, CACNG7,
MAP2K3, DDIT3, UQCRFS1, SDHB, CDKN2A, ITGB2, CACNA2D2, CD226, CCNA1, EPB41L2, DKK2, CSNK1E, POLR2K, SIGLEC1, CLDN20, MAD2L2, TLN1, MAP4K3, NDUFB3, COL2A1, KRT35, NTNG1, HTR2B, PDE7A, CHAD,
FZD4, COX5A, TNFRSF6B, TNFRSF12A, MAX, AMOTL1, RELN, ABI2, IL5, ITGA5, RAPGEF4, ATP5PF, COL1A2, TACR3, ACTN3, NUDT5, LONP2, KRT31, CD244, WNT2, MAP3K14, MCM5, BAIAP2, ALCAM, PPP2R1A,
CCKAR, FARP2, EGF, PLA2G2A, ECSIT, HGF, CASP9, RBX1, POLE2, ENPP3, CCL18, SEMA7A, BMPR2, UQCRQ, DUSP4, PIP5K1C, DUSP2, DES, GJA5, COL4A6, SFRP5, MAPKAPK3, ADCY8, PIK3R1, PKLR,
GJC1, ACTN2, PRKAR2B, CXCL11, COX7A1, COMP, PRKAA1, STK4, NDUFS4, IL22RA2, RASA1, CLDN18, IRS2, IL1RAP, CACNA1I, ITGA8, ARHGAP5, PRKACG, CLDN2, NUDT9, MAPT, SYK, AKT3, MCM6, IKBKB,
SMC1A, KRT12, PAK2, VEGFC, EFNB1, KRT34, NDUFS6, PLXNA3, IGF1, IFNAR2, PDCD1LG2, BCAR1, PDE6D, FGF8, CCR8, BCL2L1, PFN3, ADCY3, KRT77, PAK3, HTR7, FGF9, TJP1, CHRM4, FGF14,
PLXNB3, DSG2, NTF3, CXCR3, PSEN1, RGS3, TLN2, TAOK2, FGF11, PF4, PPARD, GNA15, RRAS, KRT71, THBS3, HSPA1B, P2RX2, ADCY9, UQCRC1, KLRD1, SMC1B, MAPK8, PTPN11, NTRK1, SEMA4F,
NT5E, PPP3R1, CXCR4, PHKB, PARVG, RRM1, DKK1, PFKL, IL13RA2, CCNB2, NCAM2, NDUFA2, PIK3R3, FLT3, PAK1, TNFRSF8, WAS, F2R, IL21, SEMA3A, NDUFA9, PALS1, PDE4C, JAM2, FASLG,
MADCAM1, CD40LG, IFNA21, NCR1, SLC9A1, UNC5B, FYN, FGF23, ATP5F1C, CCL7, GUK1, IFNK, ANAPC1, PARVB, RASGRP1, ENTPD2, CCL28, PAICS, COL5A2, RAPGEF1, CHRM5, ROCK1, PECAM1, KDR, PRF1,
PRKCH, POLR2C, CLDN16, CYC1, SELL, DPYSL2, CDH4, NFATC1, P2RX3, CUL1, BID, ESAM, POLR2B, CDH3, CHEK1, POLR2D, RPS6KA2, SOCS2, PRIM1, PPP1R3B, LIFR, SPRY1, POLD3, ATP4A, ICAM1,
CCNB1, PLN, MINK1, ITPR3, VANGL1, CDH1, NGFR, UQCRB, TJAP1, E2F4, GYS2, POLD4, RAF1, RYR3, DSG3, SDC3, POLR2G, IFNA5, SOS1, CBLB, PPP1R3D, IFNW1, POLR3K, HRH2, MAP3K2,
CALM3, MAPK14, CYSLTR1, ATP6AP1, PIK3CA, PRPS2, EIF4EBP1, TCIRG1, KRT10, PIK3CD, RB1, NOX3, POLR3F, NDUFA13, CDC20, CSNK2A2, IL25, ATP6V1G3, IL20, BST1, KRT32, KRT7, POLR1B, CAPN2, POLR2I,
TRHR, PDE9A, NECTIN2, GUCY2C, PFAS, ANAPC4, KITLG, COL5A1, CD6, HSPA5, SPP1, CFL1, PDE6H, PRKDC, CCR3, DVL1, CDC14B, SHC1, CACNA1C, RASGRP3, ITGA4, LIMK1, TIAM2, FGF17, IQGAP1,
ANAPC10, CACNA1A, SEMA4D, IL9R, PDPK1, NFATC3, PTK2B, TTN, POLD1, GJB1, COL11A1, IL12RB1, IL10, TNFRSF18, PLA2G10, CD58, CASP6, POLR2H, MYC, KRT86, PAK4, CASP5, GUCY2F, COX7A2L, NCKAP1L,
TJP3, CXCL2, LAT, DUSP3, PRKCI, COL6A3, PIP5K1B, TBXA2R, CCL3, ANAPC2, CDK6, AK7, CANT1, ATP6V1B1, DBF4, KIR2DL4, PPP1R3A, DIAPH3, F2, GJB6, FZD7, VAV3, CCL20, FRAT1, ATP5MC2,
PPA2, NDUFB2, NR4A1, TRIP10, CD86, CD34, CACNB1, ITPA, GADD45B, IRS4, PIAS1, FGFR3, NCR2, ADCY5, PPP2R3B, GNAS, HLA-DQB1, NGEF, CLCF1, SSH3, ERBB4, ARPC2, PAPSS2, POLA2, VCL,
GUCY1A1, IL11RA, PDGFB, SPRY2, KRT3, CXCR6, IMPDH2, YWHAG, MAP3K8, SOCS6, CD22, UQCRC2, CD38, CLDN23, RPS6KA6, GLG1, CACNG2, SLC25A6, GCK, PFN1, CCNH, CCR1, MAGI3, MAPK12, ITGA10,
CD28, VDAC1, CXCL6, AKT2, MAPKAPK5, CNTN2, PRKAG3, ARHGEF12, PLCB3, CACNA1F, CSF2, ADCY4, FLT3LG, CACNG3, CASP10, EDA, THBS1, PFN2, NTN1, P2RX7, POLE, LEP, COL3A1, COL4A4, IL19,
DVL3, TMSB4X, CCL22, LAMA1, GH1, CTF1, PARD6G, ATP6V0D1, FLNB, PDE3A, EPOR, TNNC1, NDUFA3, HTR6, RRM2, LAMC3, PARD6B, SELP, TMSB4Y, CAMK2G, IL2, CDC6, VCAM1, UNC5D, ITGA7,
IL4R, POLR2F, NDUFB4, NEO1, PDE1C, CLDN19, FAS, MAP4K1, LAMB3, IL17RA, KRT81, PDE8B, KRT6A, FGF21, ATP5MG, ATP6V1H, NCF4, CDKN1B, DUSP6, ACTB, NTSR1, PTGER3, CSNK2A1, IBSP, CDH5,
RHOD, PGF, KRT1, ITGB7, FGF22, KRT33B, AMHR2, DUSP9, AK5, ATP6V1F, PLCE1, MATK, GUCY1B2, VDAC2, INHBA, ITGA2B, FASN, P2RX1, CCL24, RASGRP2, LAMA4, PLXNA2, PFKM, ADRB2, LMNA,
MAPK7, BIRC3, NLGN1, SLC25A4, EPHA5, GMPR, APC, NDUFA12, NOS3, TP53, MAP2K5, ABLIM2, ATP6V0E1, LRP5, XCR1, IL12B, DSG1, EFNB2, DIAPH2, FGF7, BCL2, PTPRR, ADCY6, ENTPD4, PAK5,
ATP2A3, FGF12, AMPD1, TCF7, HCST, NT5M, SHC3, MMP7, MAGI1, TNFSF10, CDKN2C, VEGFB, CASP7, ATP2B2, ARPC5, CCL23, SPRED2, CXCL1, PPBP, LAMB2, KRT18, PKM, IL15, YES1, CISH,
CRB3, CAV2, MAPK11, MSN, PPP3CA, PHKA1, SLC25A5, NT5C2, KRT4, THBS4, ACTN4, PLA2G3, CCR7, ITGB4, ENTPD5, NME6, MAP2K2, ITGA9, MAPK1, IL17A, SEMA6C, GMPS, NLGN2, TRAF2, FGF3,
CACNA2D1, MAP2K1, EFNB3, COL17A1, CLDN9, TNFSF13, MAD2L1, EGFR, PCK1, PIK3R5, MAP3K10, ATP2A2, PDE7B, TIAM1, CTTN, CRKL, DSG4, IFNGR2, CHRM3, ATP6V1E1, ARRB2, CAV3, PRLR, COX7B, POLR2L,
RAC1, ENPP1, MAP3K13, NF1, MAP3K4, PDE4A, EIF4E2, SLC8A3, ATIC, PLK1, TNN, PPP1R12A, SELE, SRGAP2, EPB41L3, EPHA8, PAPSS1, SDC1, PPP1CC, NCK2, MYH14, KRT14, PLCB4, ELK1, DOCK1,
PLXNB1, NDUFB5, LAMB1, NOS1, RUVBL1, NDUFB8, PIAS4, SLIT2, PRPS1, TNFRSF13B, GYS1, PLXNB2, TGFB2, STAM, TBL1Y, POLR1D, PTGFR, DCC, FBP1, BDKRB1, CAMK2B, PDGFRB, ITGB1, ALLC, CYSLTR2,
IL18RAP, COX5B, EPHA4, GNAL, POLR3GL, WNT6, SREBF1, TYROBP, CTNNBIP1, ATP2B3, COX4I2, DRD1, PFKP, APRT, PVR, COX6B1, DPYSL5, HTR4, SPTAN1, PLXNC1, BDNF, ADORA2B, POLR1A, VAV2, NFATC2,
CASP1, CACNA1H, RPS6, GNAI2, PLA2G5, IL2RA, CXXC4, COX8A, PTPN1, TCF7L2, IFNA2, GJB4, MCM4, DVL2, DUSP14, EPHB6, MKNK2, CXCL8, PPP3CC, PRKAR1A, TNFSF18, CD247, GART, GUCY1A2, ILK,
CXCL12, FOSL1, SOCS4, CSK, SIAH1, CACNA1S, RBL1, TNFRSF10A, ATP6V1E2, MAPK13, CDC23, TYK2, FGFR1, GJB5, OSMR, KLRK1, RASA2, CD8A, IL5RA, FZD8, ADK, CAMK2D, NCKAP1, IL18, MMP9,
ACVR2A, PPA1, IL4, CDKN2B, CACNG5, SFRP4, FBP2, ASH1L, POLR2E, STAT2, WNT7A, ATP5MC3, GRM1, DUSP5, EPHA1, CNTNAP1, PLA2G2F, CDC16, KRT2, CCL13, ABLIM1, PLA2G2D, COX7B2, PRPH, COL6A1,
DAAM1, ANAPC11, VEGFD, POLR3G, AK1, SHC2, SPRY4, CCL8, RAPGEF3, GNA11, ESPL1, CDK4, ATP6V0C, MOS, P2RX4, IL10RA, EPHA7, NRP1, CLDN6, ANAPC5, NDUFAB1, ITGA2, CCL16, ITGA3, MAP2K4,
TNFRSF10B, GHR, SEMA3G, PARD6A, EFNA1, NDUFS5, CYBB, PRKY, VANGL2, IL12RB2, CALML3, WNT4, TXK, SRC, MAP3K3, RRM2B, TNC, CCND2, UNC5A, ITGA11, CNTN1, ATP2A1, ATP6V0A1, STMN1, CD40,
MAP3K6, CCR2, SORBS1, MAP3K12, ADCY2, YWHAH, ATP5F1B, VWF, RASSF5, PRUNE1, ERBB2, SH3BP2, COX6B2, PRKCQ, RAB13, POLR2J, MAD1L1, RASGRF1, PKMYT1, IFNGR1, FZD2, DUSP16, EPHB4, MAPK8IP3, WNT1,
KIT, CCL1, CCL26, MYL3, SYMPK, BUB3, DIAPH1, CAV1, NEGR1, CDH15, IFNA4, ITPR2, CCL2, MAG, STAT4, CYFIP2, MPDZ, COX7A2, NDUFC2, TACR2, DSC1, ADCY7, ITGAL, ADRA1D, WIF1,
TNFSF8, COX7C, ELK4, GNAQ, RPS6KA3, CLDN14, VEGFA, KLRC3, CLDN1, ARPC3, PTPRC, RHEB, CD4, TRAF6, WNT9A, SPN, IL12A, COX15, ARRB1, PPID, FLOT2, GSK3B, NKD2, PTPN6, GRIN2D,
PPARGC1A, SLC8A2, CD99, NTRK2, TNFRSF9, CBL, NECTIN3, FGF6, ULBP1, YWHAQ, ICOSLG, GRIN2C, POLA1, POLE3, SIPA1, CHRNA7, MPZL1, ACTN1, CACNA1G, CXCL10, BMPR1A, PCNA, NDUFA10, PRKCA, TBL1X,
PDE8A, RPS6KB1, ARHGEF4, AGTR1, RASGRP4, HSPB2, GIT1, TNFSF15, FBXW11, COX4I1, INS, KRT82, NRXN3, CACNG4, NES, CBLC, CSF3, TNFRSF10C, PPP2CA, EDA2R, SEMA5A, CSNK1A1L, ADCY1, SFRP1, IL24,
IL17RB, PDE10A, NCF2, WNT2B, EIF4E, PHKG2, SEMA6B, CXCL16, CACNG6, PORCN, ACACB, CXCL9, FGF20, ARHGAP35, VAV1, PDGFRA, ENTPD1, SEMA6D, POLD2, ITGAM, ICAM2, ADSL, ATP2B1, MAP3K7, MCM3,
HRAS, SENP2, PPM1B, MAP4K2, EFNA3, PTPA, KRT17, FGF19, DAAM2, MCM7, RFC5, CACNG1, WNT5B, INHBE, CALM2, ATF2, PYGB, CDC27, JAK2, MEF2C, RAPGEF2, PPM1J, YWHAZ, COL6A2, CDC42,
NFKB1, NPR2, KLRC1, PATJ, ADORA2A, WNT5A, CACNA1D, GNA13, SSH1, ENTPD3, IL7, NUDT2, RPS6KB2, ITGA6, STAM2, ATP5F1E, PRKAB2, RPS6KA4, PDCD1, CACNB2, SH2D1B, CXCL14, IL20RA, ITGB6, ATP6V1B2,
MPZ, LAMA2, PLCD1, APC2, ADSS2, OXTR, IL2RB, NFKB2, IFNA1, NRXN2, TNFRSF1B, SDC4, AMH, ATP5PD, SEMA6A, IFNA8, ENTPD6, CD27, SEMA3F, STK3, IL1R1, SEMA5B, AXIN1, PCK2, CHRM2,
ATP6V0B, JUN, EFNA2, NOX1, GRPR, COL4A1, FZD5, ATF4, PRICKLE2, TNFRSF17, INA, POLR3B, GADD45G, CDK7, RHOQ, PPP2R2C, GNA12, RDX, HLA-DRB5, IFNB1, MAPKAPK2, ACVR1, CCND1, LAMC2, KRT85,
WEE1, ATP5PB, RAC2, WNT3A, CXCL3, CCL27, FLNA, NPR1, MMP2, IL6, ATP2B4, CD2, TNFRSF10D, PDE5A, RAB3B, COX10, TGFBR2, POLE4, CCND3, ADRA1B, KRT84, LRRC4C, FRAT2, ARPC1B, ATP5MC1,
WNT9B, FOS, COL5A3, SLC35G6, PYGL, TNFRSF11B, NRAS, CDKN2D, TPO, ITGAE, NFATC4, NTN4, EPHA2, ATP6V1C2, TNNC2, PPAT, ATP6V1A, ATP6V0A4, CX3CR1, CCL5, ABL1, CSF1R, CACNA2D4, BMP7, LLGL1,
SEMA4C, EXOC3, CNTFR, NDUFB11, ICOS, ATP5F1A, WNT10B, GRM5, IL1R2, FN1, KRT33A, CSF2RB, SEMA3D, NT5C1A, TGFBR1, GNAI3, LEPR, NECTIN1, LMNB1, HDAC2, POLR3A, ITGAX, IL17B, RPS6KA1, IL6ST,
PLA2G4A, IGF1R, STAT5A, SDHC, GUCY1B1, AVPR1A, PLCD4, LTBR, TNFRSF14, FGD1, CHRM1, PRKAB1, CNTNAP2, RASGRF2, CAMK2A, ATP6V1G1, PLCG2, ARHGEF7, PRKCZ, HLA-DQA1, PLA2G1B, GZMB, FZD3, CDKN1A, CCL17,
PRKAR1B, MAP2K6, LEF1, CASP14, NDUFB10, ITGAV, IL9, NDUFV3, WNT8B, IL7R, MYL6

Study: PMID:19192944
Link: http://genesigdb.org/genesigdb/signaturedetail.jsp?signatureId=19192944-TableS4
